Regulator: PAX6 (paired box 6)
Species: Homo sapiens
Database: RegNetwork

Targets (434):
ACVR1, ADCY5, AGO1, AK3, ALX1, AMPD2, ANGPT1, ANKRD52, ANKS1B, ANO4, AP2A1, AP3S2, AP4M1, APOLD1, AQP4-AS1, ARHGEF28, ARID5B, ASIC1, ASNS, BABAM2-AS1, BACC1, BCL2L1, BLOC1S1, BLOC1S1-RDH5, BNIPL,
BPIFA2, BRAF, BTG2-DT, C1orf226, C4A, C4B, C4B_2, C5orf15, CAMKK1, CBX4, CCDC88A, CCNI, CCNQP1, CD53, CDC26, CDC42EP3, CDH7, CDH8, CDK5RAP2, CDKL1, CDKL3, CDKN1B, CDX2, CELF2, CELF6,
CENPI, CEP95, CFAP57, CIC, CLDN8, CLU, CMTM4, COL11A2, COL6A4P1, COX7A2L, CXCL5, CYSRT1, DCAF17, DCX, DDX39B, DENND4A, DGKD, DIAPH1, DLG1, DLG2, DLGAP1, DLL1, DMD, DNAJC22, DRC8,
DYNLL1, EDEM3, EGOT, EML3, EN1, ENSA, EP300, EPB41L4A, ERG, ERO1B, ETS1, ETV4, EVX2, FABP7, FAM107A, FAM193A, FGF18, FHL1, FIBP, FLOT2, FOXG1, FOXP1, FREY1, FSCN2, FTCDNL1,
FUS, FXYD6, FXYD6-FXYD2, FZD2, FZD5, GAREM2, GAS7, GCG, GCK, GLIS3, GNB5, GPATCH8, GPC4, GRB7, GRM3, GSE1, GTF3C1, GUCA1B, H2AC11, H2AC12, H2AC13, H2AC14, H2AC17, H2AC6, H3C10,
H3C12, H3C3, HCAR1, HESX1, HHIP-AS1, HIPK2, HIRIP3, HM13-AS1, HOMER3, HOOK1, HOTAIR, HOXA11-AS, HOXA3, HOXB1, HOXB5, HS6ST2, HSPB2, HSPB2-C11orf52, HTATSF1, HTRA2, IAPP, ID1, IDH3B, IFT25, IGF2R,
IGIP, IL20RB, INS, INSM1, IPO13, IRF2BPL, IRX3, ITGA5, ITGB1, JADE2, JAM3, JARID2, KAT14, KC6, KCNH2, KCNMB2, KCNRG, KCTD12, KCTD6, KIAA0930, KIF12, KIRREL3-AS3, KRT12, KRT28, L1CAM,
L3MBTL3, LCE3C, LHFPL1, LHX4-AS1, LHX5, LHX6, LIAS, LIMA1, LINC00307, LINC01512, LINC01625, LOC145845, LOC256880, LOC401463, LOXL1, LPAR1, LPAR5, LPCAT4, LRFN5, LRRC3-DT, LRRC37A3, LRRC74A, LSAMP, LZTS2, MAB21L2,
MAFG, MAGI2-AS2, MAML3, MAP2K7, MAP3K14-AS1, MAP4K2, MARCKS, MAST4, MCU, MDGA2, MEF2C, MET, METAP1D, MIF4GD, MIR1247, MIR142, MIR181A2HG, MIR1915, MIR1915HG, MIR3143, MIR3152, MIR3193, MIR32, MIR378D2, MIR3907,
MIR4279, MIR4284, MIR4307, MIR4426, MIR4492, MIR4719, MIR4737, MIR4738, MIR4746, MIR4794, MIR5002, MIR670, MIR708, MIR939, MIRLET7A2, MITF, MMP2, MORC4, MPL, MSX1, MTA2, MYT1, NAB2, NACC1, NCAN,
NCCRP1, NECAB2, NEFL, NELL2, NF2, NFIB, NOTUM, NR0B1, NR0B2, NR1H4, NRAP, NRP2, NTRK3-AS1, NUDCD2, OAZ3, OLIG2, OR10AG1, OR2C1, OR4B1, OR51A2, OR51A4, OR5H6, OR8D2, ORAI3, PAPOLA,
PATJ, PAX6, PAXX, PBX1, PCDH10, PCDH9-AS3, PCSK1, PCSK2, PDE12, PDE4DIP, PDHX, PDX1, PET100, PIK3R6, PIP4K2B, PLEKHA7, PLET1, PPP1R9A, PPP2R5E, PPP6R3, PRDM8, PRICKLE2, PRICKLE2-AS2, PRKCB, PROX1,
PRR11, PRR22, PRRG4, PRSS2, PTCH1, PTGFRN, PTPN4, PTPRA, PTPRR, RAB22A, RAB3C, RALYL, RAPH1, RAX, RBKS, RBP5, RDH10, RELA, RGS3, RGS7BP, RHO, RIBC2, RMST, RNASEK, RNASEK-C17orf49,
RNF183, RNF6, RPGRIP1L, RPH3AL, RPL23AP32, RPS17, RPS27A, RRP9, RSAD2, RUFY3, SAMD3, SATB1, SCFD2, SCHIP1, SEC31B, SELENOF, SENP1, SERTAD2, SERTAD3, SERTAD4, SETBP1, SFTA3, SHANK3, SIX3, SKIC2,
SLC33A2, SLC35D2, SLC35F1, SLC39A13, SLC6A9, SLC9A9-AS1, SLEAR, SMARCA4, SMG1, SMG1P3, SMIM22, SMS, SNAP91, SNORA15, SNORA19, SNORD117, SOCS5, SOSTDC1, SOX10, SOX3, SP1, SP3, SPEN, SPMIP1, SPRY2,
SRPRA, STAG1, STMP1, STOX1, TAF11, TAF5, TAX1BP3, TBC1D9, TBKBP1, TBP, TBX6, TCERG1L, TCF4, TCHHL1, TFEB, THAP12, TLK1, TMEM128, TMEM174, TMEM178B, TMEM198B, TMEM229A, TMEM81, TPI1, TRAPPC4,
TRAPPC8, TRIM11, TRPV1, TSHZ2, TSPOAP1, TXNDC5, UBE2I, UBE2QL1, UQCRFS1, USP40, USP8, VEGFA, VSX2, WHR1, WNT4, WWC2-AS2, XKRX, YARS1, YPEL3, ZBED6, ZBTB18, ZC3H12A, ZFHX3, ZFP42, ZFP91,
ZFP91-CNTF, ZFYVE16, ZIC3, ZNF148, ZNF281, ZNF286A, ZNF286B, ZNF436, ZNF592
